Organism: Homo sapiens
Source: Enrichr library GO Biological Process 2026
Set type: genes annotated to a Gene Ontology biological process
Resource: http://www.geneontology.org/

Genes (17):
- FBXW7 (F-box and WD repeat domain containing 7)
- SIK1 (salt inducible kinase 1)
- LDLR (low density lipoprotein receptor)
- NR1H3 (nuclear receptor subfamily 1 group H member 3)
- KAT5 (lysine acetyltransferase 5)
- SIRT1 (sirtuin 1)
- TMX1 (thioredoxin related transmembrane protein 1)
- NR1H2 (nuclear receptor subfamily 1 group H member 2)
- MFSD2A (MFSD2 lysolipid transporter A, lysophospholipid)
- PLIN5 (perilipin 5)
- GPLD1 (glycosylphosphatidylinositol specific phospholipase D1)
- C3 (complement C3)
- CTDNEP1 (CTD nuclear envelope phosphatase 1)
- SREBF1 (sterol regulatory element binding transcription factor 1)
- SCARB1 (scavenger receptor class B member 1)
- CNEP1R1 (CTD nuclear envelope phosphatase 1 regulatory subunit 1)
- SLC27A1 (solute carrier family 27 member 1)

Gene set: Regulation of Triglyceride Biosynthetic Process (GO:0010866)
